microRNA set: Fam102a
Species: Mus musculus
Database: miEAA, NPInter precursor

microRNAs (2):
mmu-mir-224, mmu-mir-223
